Organism: Saccharomyces cerevisiae
Source: YeastEnrichr library GO Biological Process 2018
Set type: genes annotated to a Gene Ontology biological process

Genes (13):
MGA2, XRN1, VTS1, HEK2, WHI3, ATP25, IGO1, WHI4, CBT1, PUB1, NAB2, RMD9, PHO92

Set: regulation of mRNA stability (GO:0043488)
